Organism: Homo sapiens
Source: Harmonizome dataset NURSA Protein Complexes
Set type: protein complex
Association: protein-protein complex associations by identification of protein in complex recovered using IP-MS
Measurement: protein complex by immuno-precipitation followed by mass spectrometry

Genes (123):
- HLTF (helicase like transcription factor)
- CDK8 (cyclin dependent kinase 8)
- MED9 (mediator complex subunit 9)
- SKI (SKI proto-oncogene)
- RFC1 (replication factor C subunit 1)
- PCBP2 (poly(rC) binding protein 2)
- RFC3 (replication factor C subunit 3)
- MED28 (mediator complex subunit 28)
- DDX52 (DExD-box helicase 52)
- TOP2A (DNA topoisomerase II alpha)
- MED25 (mediator complex subunit 25)
- POLR2B (RNA polymerase II subunit B)
- H2AC8 (H2A clustered histone 8)
- RACGAP1 (Rac GTPase activating protein 1)
- MED8 (mediator complex subunit 8)
- HSPA5 (heat shock protein family A (Hsp70) member 5)
- STRN (striatin)
- MATR3 (matrin 3)
- EEF1A2 (eukaryotic translation elongation factor 1 alpha 2)
- DNAAF5 (dynein axonemal assembly factor 5)
- TUBA1B (tubulin alpha 1b)
- NAT10 (N-acetyltransferase 10)
- HNRNPM (heterogeneous nuclear ribonucleoprotein M)
- HSP90AA1 (heat shock protein 90 alpha family class A member 1)
- TOP2B (DNA topoisomerase II beta)
- NCOA6 (nuclear receptor coactivator 6)
- SNRNP200 (small nuclear ribonucleoprotein U5 subunit 200)
- TOP1 (DNA topoisomerase I)
- POLR1E (RNA polymerase I subunit E)
- DDX3Y (DEAD-box helicase 3 Y-linked)
- EEF1A1 (eukaryotic translation elongation factor 1 alpha 1)
- TUBB4B (tubulin beta 4B class IVb)
- MED13 (mediator complex subunit 13)
- MED29 (mediator complex subunit 29)
- RBBP5 (RB binding protein 5, histone lysine methyltransferase complex subunit)
- CCT2 (chaperonin containing TCP1 subunit 2)
- TUBB (tubulin beta class I)
- RUVBL1 (RuvB like AAA ATPase 1)
- ACTB (actin beta)
- RBBP4 (RB binding protein 4, chromatin remodeling factor)
- DDX21 (DExD-box helicase 21)
- ZNF845 (zinc finger protein 845)
- TAF9 (TATA-box binding protein associated factor 9)
- MED20 (mediator complex subunit 20)
- POLR2E (RNA polymerase II, I and III subunit E)
- MED30 (mediator complex subunit 30)
- GTF2I (general transcription factor IIi)
- CLPP (caseinolytic mitochondrial matrix peptidase proteolytic subunit)
- CEP152 (centrosomal protein 152)
- PTBP1 (polypyrimidine tract binding protein 1)
- HNRNPK (heterogeneous nuclear ribonucleoprotein K)
- MED7 (mediator complex subunit 7)
- POLR1A (RNA polymerase I subunit A)
- GART (phosphoribosylglycinamide formyltransferase, phosphoribosylglycinamide synthetase, phosphoribosylaminoimidazole synthetase)
- CDK9 (cyclin dependent kinase 9)
- WDR5 (WD repeat domain 5)
- PCBP1 (poly(rC) binding protein 1)
- PTOV1 (PTOV1 extended AT-hook containing adaptor protein)
- C4B (complement C4B (Chido/Rodgers blood group))
- POLR1G (RNA polymerase I subunit G)
- POLR2A (RNA polymerase II subunit A)
- TPX2 (TPX2 microtubule nucleation factor)
- AFF4 (ALF transcription elongation factor 4)
- HSPA6 (heat shock protein family A (Hsp70) member 6)
- POLR1B (RNA polymerase I subunit B)
- POLR1C (RNA polymerase I and III subunit C)
- TBL3 (transducin beta like 3)
- MED14 (mediator complex subunit 14)
- MED17 (mediator complex subunit 17)
- MED26 (mediator complex subunit 26)
- ELL2 (elongation factor for RNA polymerase II 2)
- AFF1 (ALF transcription elongation factor 1)
- MLLT1 (MLLT1 super elongation complex subunit)
- KIF23 (kinesin family member 23)
- SMARCC2 (SWI/SNF related BAF chromatin remodeling complex subunit C2)
- NOP56 (NOP56 ribonucleoprotein)
- MED24 (mediator complex subunit 24)
- CSNK1A1 (casein kinase 1 alpha 1)
- TUBA4A (tubulin alpha 4a)
- DDX39A (DExD-box helicase 39A)
- COPZ1 (coat protein complex I subunit zeta 1)
- WTAP (WT1 associated protein)
- HDAC2 (histone deacetylase 2)
- DCD (dermcidin)
- SLX4 (SLX4 structure-specific endonuclease subunit)
- DDX3X (DEAD-box helicase 3 X-linked)
- CCNC (cyclin C)
- MED13L (mediator complex subunit 13L)
- NHP2 (NHP2 ribonucleoprotein)
- CDK19 (cyclin dependent kinase 19)
- MED18 (mediator complex subunit 18)
- MED23 (mediator complex subunit 23)
- TCOF1 (treacle ribosome biogenesis factor 1)
- MED27 (mediator complex subunit 27)
- DDX50 (DExD-box helicase 50)
- PDCD10 (programmed cell death 10)
- NEXN (nexilin F-actin binding protein)
- HSPA1B (heat shock protein family A (Hsp70) member 1B)
- MED12 (mediator complex subunit 12)
- MED15 (mediator complex subunit 15)
- MLLT3 (MLLT3 super elongation complex subunit)
- HSPA1L (heat shock protein family A (Hsp70) member 1 like)
- NOLC1 (nucleolar and coiled-body phosphoprotein 1)
- TUBA3E (tubulin alpha 3e)
- MED19 (mediator complex subunit 19)
- MED16 (mediator complex subunit 16)
- CCT4 (chaperonin containing TCP1 subunit 4)
- E2F7 (E2F transcription factor 7)
- MED1 (mediator complex subunit 1)
- ACTC1 (actin alpha cardiac muscle 1)
- SACK1G (scaffolding CK1 anchoring protein G)
- NES (nestin)
- MED4 (mediator complex subunit 4)
- SMARCA5 (SNF2 related chromatin remodeling ATPase 5)
- TOP1MT (DNA topoisomerase I mitochondrial)
- POLR2G (RNA polymerase II subunit G)
- RUVBL2 (RuvB like AAA ATPase 2)
- LMNA (lamin A/C)
- NUMA1 (nuclear mitotic apparatus protein 1)
- DDX5 (DEAD-box helicase 5)
- MED6 (mediator complex subunit 6)
- CHD4 (chromodomain helicase DNA binding protein 4)
- HSPA8 (heat shock protein family A (Hsp70) member 8)

Set: BL1757 (MED23)
